Organism: Homo sapiens
Source: DGIdb

Targets (14):
- ABCB1 (ATP binding cassette subfamily B member 1): CIViC
- ALK (ALK receptor tyrosine kinase): inhibitor; CGI, CIViC, COSMIC, CancerCommons, ChEMBL, DoCM, FDA, GuideToPharmacology, JAX-CKB, MyCancerGenome, MyCancerGenomeClinicalTrial, OncoKB, PharmGKB, TALC, TTD
- CYP3A4 (cytochrome P450 family 3 subfamily A member 4): DTC
- EML4 (EMAP like 4): inhibitor; ChEMBL, JAX-CKB
- FLT3 (fms related receptor tyrosine kinase 3): inhibitor; GuideToPharmacology
- IGF1R (insulin like growth factor 1 receptor): inhibitor; DTC, GuideToPharmacology
- INSR (insulin receptor): inhibitor; DTC, GuideToPharmacology
- KEAP1 (kelch like ECH associated protein 1): JAX-CKB
- MAP2K1 (mitogen-activated protein kinase kinase 1): JAX-CKB
- NPM1 (nucleophosmin 1): inhibitor; ChEMBL
- NRAS (NRAS proto-oncogene, GTPase): JAX-CKB
- ROS1 (ROS proto-oncogene 1, receptor tyrosine kinase): CGI, CIViC, JAX-CKB
- TP53 (tumor protein p53): JAX-CKB
- TSSK1B (testis specific serine kinase 1B): inhibitor; DTC, GuideToPharmacology

Compound: CERITINIB
